Gene set: single-stranded DNA binding (GO:0003697)
Species: Caenorhabditis elegans
Database: WormEnrichr library GO Molecular Function 2018
Set type: genes annotated to a Gene Ontology molecular function

Genes (32):
com-1, tdpo-1, rpb-4, mrt-1, rpa-1, gen-1, xpc-1, pri-2, xpf-1, T23G4.2, npp-19, mlh-1, rpb-7, twnk-1, tdpt-1, mcm-10, ubc-1, him-6, xpg-1, ercc-1, rad-51, T24C4.5, lonp-1, rpa-2, evl-18,
pri-1, crn-4, brc-2, pms-2, msh-2, lin-14, mtss-1
